# Mouse 374 VLMC

Organism: Mus musculus
Source: Enrichr library Allen Brain Atlas 10x scRNA 2021
Set type: marker genes of a cell type
Resource: https://portal.brain-map.org/

Up-regulated or higher (48):
- Malat1 (metastasis associated lung adenocarcinoma transcript 1 (non-coding RNA))
- mt-Nd4 (NADH dehydrogenase 4, mitochondrial)
- Selenos (selenoprotein S)
- Atp1a2 (ATPase, Na+/K+ transporting, alpha 2 polypeptide)
- Slc41a1 (solute carrier family 41, member 1)
- Rpl18a (ribosomal protein L18A)
- H3f3b (H3.3 histone B)
- Txndc5 (thioredoxin domain containing 5)
- Laptm4a (lysosomal-associated protein transmembrane 4A)
- mt-Cytb (cytochrome b, mitochondrial)
- Rplp0 (ribosomal protein lateral stalk subunit P0)
- mt-Atp6 (ATP synthase 6, mitochondrial)
- Ftl1 (ferritin light polypeptide 1)
- Tgfbr3 (transforming growth factor, beta receptor III)
- Lrp1 (low density lipoprotein receptor-related protein 1)
- Atp1b3 (ATPase, Na+/K+ transporting, beta 3 polypeptide)
- Wdr89 (WD repeat domain 89)
- mt-Co1 (cytochrome c oxidase I, mitochondrial)
- Timp3 (tissue inhibitor of metalloproteinase 3)
- Il6st (interleukin 6 signal transducer)
- Cald1 (caldesmon 1)
- Cxcl12 (C-X-C motif chemokine ligand 12)
- Vmp1 (vacuole membrane protein 1)
- Lamp2 (lysosomal-associated membrane protein 2)
- Hsd17b4 (hydroxysteroid (17-beta) dehydrogenase 4)
- Il34 (interleukin 34)
- Eya1 (EYA transcriptional coactivator and phosphatase 1)
- Uba52rt (ubiquitin A-52 residue ribosomal protein fusion product 1, retrotransposed)
- Adam12 (ADAM metallopeptidase domain 12)
- Serf2 (small EDRK-rich factor 2)
- Cst3 (cystatin C)
- Plat (plasminogen activator, tissue)
- mt-Co3 (cytochrome c oxidase III, mitochondrial)
- Glul (glutamate-ammonia ligase)
- Mid1ip1 (Mid1 interacting protein 1 (gastrulation specific G12-like (zebrafish)))
- Imp3 (IMP3, U3 small nucleolar ribonucleoprotein)
- Rps29 (ribosomal protein S29)
- Nbl1 (NBL1, DAN family BMP antagonist)
- Pcca (propionyl-Coenzyme A carboxylase, alpha polypeptide)
- Rps9 (ribosomal protein S9)
- Rps27rt (ribosomal protein S27, retrogene)
- Ptn (pleiotrophin)
- Cd81 (CD81 antigen)
- Nupr1 (nuclear protein transcription regulator 1)
- mt-Co2 (cytochrome c oxidase II, mitochondrial)
- Bicc1 (BicC family RNA binding protein 1)
- Slc7a11 (solute carrier family 7 (cationic amino acid transporter, y+ system), member 11)
- Cp (ceruloplasmin)

Down-regulated or lower (513):
1110004F10Rik, 2900097C17RIK, Aak1, AC154200.1, Actg1, Actr2, Afdn, Aff3, Aff4, Ahcyl1, Akap9, Akr1a1, Aldoa, Ambra1, Ank2, Ankhd1, Ankrd11, Anks1b, Anp32a, Ap2b1, Aplp2, App, Arb2a, Arf1, Arf5,
Arglu1, Arhgap26, Arhgap5, Arid1a, Arih1, Arl3, Arl6ip1, Arpc1a, Arpc2, Arpp19, Ash1l, Asic2, Asxl2, Atp2a2, Atp5f1a, Atp5f1b, Atp5f1c, Atp5f1e, Atp5if1, Atp5mc1, Atp5mc3, Atp6v0b, Atp6v1a, Atp6v1e1, Atp6v1f,
Atrnl1, Atrx, Atxn1, Atxn7l3b, B230219D22Rik, B3galt1, Bag1, Bax, Bex3, Birc6, Bmpr2, Bnip3l, Brd4, Brk1, Brwd1, C1d, Cacna2d1, Calm2, Calm3, Calr, Camk2n1, Canx, Caprin1, Capza2, Cbx5,
Ccni, Cd47, Cdip1, Celf1, Cfap46, Cfl1, Chchd10, Chd9, Chmp4b, Cisd1, Ckb, Clasp2, Clstn1, Cltc, Cnbp, Cnot4, Coa3, Cops9, Cox14, Cox5b, Cox6a1, Cox7a2, Cox7b, Cox7c, Coxfa4,
Crebbp, Crk, Csde1, Csnk1a1, Ctsb, Cwc15, Cx3cl1, Cyfip2, Dapk1, Dcaf6, Ddx17, Ddx5, Dennd1a, Dennd5a, Dgkb, Dip2c, Dlgap1, Dnaaf9, Dnajb6, Dnajc6, Dnajc7, Dpysl2, Dtx3, Dync1h1, Dync1i2,
Dynll1, Dynll2, Dynlrb1, Eef1g, Eef2, Efr3a, Eif1b, Eif3a, Eif3h, Eif4a2, Eif4g2, Eif4g3, Eif4h, Eif5, Eif5a, Eif5b, Elob, Emc10, Epb41l3, Ergic1, Exoc4, Exoc5, Fam174a, Fam193a, Fis1,
Fkbp1a, Fkbp8, Fnip1, Fto, Fubp1, Fus, Gabarapl1, Gabarapl2, Gas7, Gbf1, Ggnbp2, Ggps1, Glp2r, Glrb, Gls, Cycs, GM26694, Gm9493, Gnaq, Gnb1, Golgb1, Gpatch8, Gphn, Gria3, Grina,
Gsk3b, Gtf2h5, H2az1, Higd2a, Hint1, Hivep2, Hmgn3, Hnrnpa1, Hnrnpa2b1, Hnrnph1, Hnrnpk, Hnrnpr, Hnrnpu, Hook3, Hp1bp3, Hsbp1, Hsp90ab1, Hspa8, Hspe1, Ift20, Iscu, Bri3, Jmjd1c, Jtb, Kalrn,
Kansl1, Kcnip4, Kcnq1ot1, Kidins220, Kif1b, Kif5b, Klf13, Klf7, Kmt2c, Kmt2e, Krit1, Ktn1, Lamtor1, Lamtor4, Lamtor5, Large1, Lcor, Lmbrd1, Lncpint, Lnpep, Ltap1, Luc7l2, Luc7l3, Macf1, Mad1l1,
Maged1, Magi2, Map1b, Map1lc3a, Mat2a, Mbd5, Mbtd1, Mcrip1, Med28, Mef2a, Meg3, Mettl23, Mff, Mien1, Mkln1, Mlf2, Mllt10, Mllt3, Morf4l2, Mpc1, Pfn2, Mrfap1, Mrpl33, Mrps14, Psap, Mtch1,
Mtdh, Mtpn, Mycbp2, Myl12b, Nalcn, Nap1l1, Nbea, Nbeal1, Ncbp2as2, Nckap1, Ncoa1, Ncoa2, Ncor1, Ndufa5, Ndufa6, Ndufc1, Ndufs6, Nedd4, Nedd4l, Nedd8, Nfe2l1, Nfix, Nipbl, Nisch, Nkain2,
Nktr, Npepps, Npm1, Nptn, Nrxn1, Nrxn3, Nsd3, Ntm, Ntrk3, Nucks1, Oaz1, Oaz2, Ociad1, Ogt, Orc5, Oxct1, Pafah1b1, Pam, Papola, Pbrm1, Pcbp2, Pcdh9, Pcmt1, Pcnp, Pde4d,
Pea15a, Pebp1, Pfdn1, Pfdn2, Pgam1, Phactr1, Pi4ka, Pias1, Pkig, Plcb1, Pnisr, Pnkd, Pnpla8, Polr2m, Ppia, Ppig, Ppm1e, Ppp1cb, Ppp1r12a, Ppp1r12b, Ppp1r2, Ppp3ca, Ppp3cb, Prdx5, Prickle1,
Prickle2, Prkacb, Prkar1a, Prkcb, Prkce, Prkn, Prpf40a, Psma7, Psme4, Pten, Ptges3, Ptk2, Ptpa, Ptprd, Ptprs, Pum2, Pura, Purb, Rab10, Rab14, Rab1a, Rab2a, Rab6a, Rab7, Rabgap1l,
Rabl6, Rac1, Ralbp1, Ralgapa1, Rapgef2, Rapgef4, Rapgef6, Rbbp6, Rbfox1, Rbfox2, Rbm25, Rbm26, Rbm39, Rbm4b, Rbm5, Rbm6, Rbx1, Reep5, Rere, Rex1bd, Rheb, Rnf187, Rock1, Rock2, Romo1,
Rp9, Rpl22l1, Rpl3, Rpl31, Rps26, Rsrc2, Rsrp1, Rtn3, Rtn4, Runx1t1, Saraf, Sbf2, Scmh1, Scoc, Sdf4, Sdha, Sec62, Selenot, Septin7, Serbp1, Serinc1, Setbp1, Setd2, Setd5, Setd7,
Sf3b1, Sh3bgrl3, Sik3, Skp1, Slc16a2, Slc25a3, Slc38a9, Sltm, Smarca2, Smarcc2, Smdt1, Smg6, Smim10l1, Snhg11, Snrnp27, Snrnp70, Snu13, Snx3, Sobp, Sorbs1, Spag9, Spcs2, Spock2, Spop, Sppl3,
Sptbn1, Add1, Srek1, Srp9, Srrm1, Srrm2, Srsf11, Ssbp2, Ssh2, Ssr1, St13, Stag1, Stmn1, Strbp, Strn3, Stub1, Sub1, Sumo1, Swi5, Syt1, Taok1, Tbc1d2b, Tbca, Tgoln1, Thra,
Timm13, Timm8b, Timp2, Tle5, Tm9sf3, Tma7, Tmcc1, Tmem126a, Tmem234, Tmem256, Tnrc6c, Tom1l2, Tomm22, Tomm5, Top1, Tpi1, Tpm3, Tra2a, Tra2b, Trappc6b, Trappc9, Trim35, Tspan3, Tspan7, Ttc14,
Ttc3, Tuba1b, Tubb5, Tulp4, Tut4, Ube2d2a, Ube2d3, Ube2e2, Ube2w, Ubn2, Ulk2, Upp2, Uqcr11, Uqcrq, Usp34, Usp50, Usp9x, Vamp2, Vapa, Vdac1, Vps13d, Vps29, Vti1a, Vti1b, Wac,
Wdr26, Wdr33, Ypel3, Ywhab, Ywhae, Ywhah, Ywhaq, Ywhaz, Zbtb7a, Zfand5, Zfr, Zmynd11
